dehydrodolichyl diphosphate synthase complex
Xenopus laevis, Gene Ontology annotations

A protein complex which is capable of dehydrodolichyl diphosphate synthase activity.

Identifier: GO:1904423
Parent terms: is a polyprenyl diphosphate synthase complex
Aspect: cellular component
Evidence codes: IEA electronic annotation

Genes annotated directly (2):
- nus1.L (NUS1, dehydrodolichyl diphosphate synthase subunit L homeolog): part of, IEA
- nus1.S (NUS1, dehydrodolichyl diphosphate synthase subunit S homeolog): part of, IEA
